# ADSS

Organism: Homo sapiens
Source: miEAA, miRTarBase mature

microRNAs (39):
- hsa-miR-1468-3p
- hsa-miR-548ar-3p
- hsa-miR-4772-5p
- hsa-miR-4677-5p
- hsa-miR-548g-5p
- hsa-miR-6881-5p
- hsa-miR-6739-3p
- hsa-miR-548aw
- hsa-miR-548av-3p
- hsa-miR-548aj-5p
- hsa-miR-20a-3p
- hsa-miR-548az-3p
- hsa-miR-22-5p
- hsa-miR-548f-3p
- hsa-miR-1323
- hsa-miR-6782-5p
- hsa-miR-4495
- hsa-miR-548c-3p
- hsa-miR-6807-3p
- hsa-miR-19a-3p
- hsa-miR-7156-5p
- hsa-miR-2116-5p
- hsa-miR-2115-3p
- hsa-miR-548x-5p
- hsa-miR-548e-3p
- hsa-miR-4273
- hsa-miR-383-5p
- hsa-miR-2113
- hsa-miR-96-5p
- hsa-miR-548o-3p
- hsa-miR-548a-3p
- hsa-miR-19b-3p
- hsa-miR-548j-3p
- hsa-miR-548f-5p
- hsa-miR-20a-5p
- hsa-miR-181c-3p
- hsa-miR-217-5p
- hsa-miR-5582-3p
- hsa-miR-16-5p
